Organism: Homo sapiens
Source: Harmonizome dataset DisGeNET Gene-Phenotype Associations
Set type: phenotype
Association: gene-phenotype associations curated from genetic association studies
Measurement: genetic association by data aggregation from genome-wide association and other genetic association studies

Genes (74):
KLHL40, KCNQ1, SLC5A5, HNF1B, LMOD3, ANKRD11, PIGA, HESX1, SETBP1, DUOX2, FIG4, SHPK, HSD17B4, COL1A1, LHX3, BMPER, PAM16, NEB, IGF2, GCDH, RBM10, PEX13, ZMPSTE24, NKX2-5, ALG8,
RECQL4, LHX4, THRB, GNPAT, DCHS1, PEX5, PROP1, ALG1, ACTA1, POU1F1, PTDSS1, KLHL41, SEC23A, ACTG1, FAT4, GJA1, HPGD, TSHB, ALDH18A1, DUOXA2, CDKN1C, TSHR, ATP7A, PALB2, TPO,
PAX8, NKX2-1, INPPL1, FOXE1, FAM20C, LMNA, MVK, HOXD13, PEX2, FGFR2, FLNA, PYCR1, PEX14, ZSWIM6, TG, ACTB, CHST14, LHX1, THRA, COL1A2, AMER1, SLC26A4, RUNX2, IYD

Set: Large Fontanelle
Link: https://www.disgenet.org/browser/0/1/0/C0456132
